Organism: Bos taurus
Source: Gene Ontology annotations
Aspect: molecular function
Evidence codes: IBA biological aspect of ancestor; IEA electronic annotation

Genes annotated directly (2):
- MTRR: enables, IEA
- POR (cytochrome p450 oxidoreductase): enables, IEA; IBA

GO term: NADPH-hemoprotein reductase activity
Catalysis of the reaction: NADPH + H+ + n oxidized hemoprotein = NADP+ + n reduced hemoprotein.
Identifier: GO:0003958
Synonyms: NADPH-ferrihemoprotein reductase activity; NADPH:cytochrome c reductase activity; NADPH:cytochrome P450 reductase activity
Parent terms: is a oxidoreductase activity, acting on NAD(P)H, heme protein as acceptor
